TTC23 (Homo sapiens): relations recorded in curated interaction databases

TTC23 interacts with ABI1 (IntAct/BioGRID) [PMID 32296183]; ADCY4 (IntAct/BioGRID) [PMID 32296183]; AIRIM (IntAct/BioGRID) [PMID 32296183]; ALAS1 (IntAct/BioGRID) [PMID 25416956]; APP (BioGRID) [PMID 21832049]; BANP (IntAct/BioGRID) [PMID 32296183]; BHLHE40 (IntAct/BioGRID) [PMID 25416956]; BLZF1 (IntAct/BioGRID) [PMID 32296183]; CBX8 (IntAct/BioGRID) [PMID 32296183]; CCDC102B (IntAct/BioGRID) [PMID 32296183]; CCDC24 (IntAct/BioGRID) [PMID 32296183]; CCNDBP1 (IntAct/BioGRID) [PMID 25416956]; CDK18 (IntAct/BioGRID) [PMID 32296183]; CDR2 (IntAct/BioGRID) [PMID 32296183]; CNTROB (IntAct/BioGRID) [PMID 25416956]; CREBZF (IntAct/BioGRID) [PMID 25416956, 32296183]; CTNNA3 (IntAct) [PMID 32296183]; CYSRT1 (IntAct/BioGRID) [PMID 32296183]; DISC1 (IntAct/BioGRID) [PMID 32296183]; DNM2 (IntAct) [PMID 32814053]; EFCAB3 (IntAct/BioGRID) [PMID 32296183]; EFCAB7 (BioGRID) [PMID 33961781]; ENKD1 (IntAct) [PMID 32296183]; FAM161B (IntAct/BioGRID) [PMID 32296183]; FANCL (IntAct) [PMID 32296183].
TTC23 interacts with FSD2 (IntAct/BioGRID) [PMID 32296183]; GOLGA2 (IntAct/BioGRID) [PMID 25416956, 32296183]; GOLGA6L9 (IntAct/BioGRID) [PMID 32296183]; GPANK1 (IntAct/BioGRID) [PMID 32296183]; GPRASP2 (IntAct/BioGRID) [PMID 32296183]; GRIPAP1 (IntAct/BioGRID) [PMID 32296183]; GRN (IntAct) [PMID 32814053]; HOOK2 (IntAct/BioGRID) [PMID 32296183]; HSF2BP (IntAct/BioGRID) [PMID 32296183]; HTT (IntAct/BioGRID) [PMID 23275563, 32814053]; INSC (IntAct/BioGRID) [PMID 32296183]; IQCE (IntAct/BioGRID) [PMID 32296183, 33961781]; KASH5 (IntAct/BioGRID) [PMID 32296183]; KDM1A (IntAct/BioGRID) [PMID 32296183]; KIAA1328 (IntAct/BioGRID) [PMID 32296183]; KLHL42 (IntAct/BioGRID) [PMID 32296183]; KRT15 (IntAct/BioGRID) [PMID 32296183]; KRT16 (IntAct/BioGRID) [PMID 32296183]; KRT27 (IntAct/BioGRID) [PMID 32296183]; KRT31 (IntAct/BioGRID) [PMID 25416956, 32296183]; KRT34 (IntAct/BioGRID) [PMID 32296183]; KRT36 (IntAct/BioGRID) [PMID 32296183]; KRT40 (IntAct/BioGRID) [PMID 25416956]; KRTAP10-3 (BioGRID) [PMID 25416956]; KRTAP10-8 (IntAct/BioGRID) [PMID 32296183].
TTC23 interacts with LCN2 (IntAct/BioGRID) [PMID 32296183]; LDOC1 (IntAct/BioGRID) [PMID 25416956, 31515488, 32296183]; LZTS2 (IntAct/BioGRID) [PMID 25416956, 32296183]; MAGED1 (IntAct/BioGRID) [PMID 25416956, 32296183]; MBD3 (IntAct/BioGRID) [PMID 32296183]; MDFI (IntAct/BioGRID) [PMID 25416956, 32296183]; MED12L (IntAct/BioGRID) [PMID 32296183]; MESD (IntAct/BioGRID) [PMID 32296183]; MFAP1 (IntAct) [PMID 32296183]; MID2 (IntAct/BioGRID) [PMID 32296183]; MIPOL1 (IntAct) [PMID 32296183]; MKRN3 (IntAct/BioGRID) [PMID 32296183]; MNS1 (IntAct) [PMID 32296183]; MTUS2 (IntAct/BioGRID) [PMID 30886144, 32296183]; NEFL (IntAct) [PMID 32814053]; NOTO (IntAct/BioGRID) [PMID 32296183]; NSMF (IntAct) [PMID 32296183]; NUTM1 (BioGRID) [PMID 32296183]; PICK1 (IntAct/BioGRID) [PMID 32296183]; PIH1D2 (IntAct/BioGRID) [PMID 32296183]; PLEKHG4 (IntAct/BioGRID) [PMID 32296183]; PNMA1 (IntAct/BioGRID) [PMID 32296183]; PNMA5 (IntAct/BioGRID) [PMID 25416956]; POLR2J2 (BioGRID) [PMID 32296183]; POLR2J3 (IntAct/BioGRID) [PMID 32296183].
TTC23 interacts with POU6F2 (IntAct/BioGRID) [PMID 32296183]; PPP1R16A (IntAct/BioGRID) [PMID 32296183]; PRDM6 (IntAct/BioGRID) [PMID 32296183]; PRKAB2 (IntAct/BioGRID) [PMID 32296183]; PRPF18 (IntAct) [PMID 32296183]; PRPH (IntAct/BioGRID) [PMID 32296183]; PRPS1 (IntAct) [PMID 32814053]; PSORS1C2 (IntAct/BioGRID) [PMID 32296183]; RAD51D (IntAct/BioGRID) [PMID 32296183]; RBCK1 (IntAct/BioGRID) [PMID 32296183]; SPAG11A (BioGRID) [PMID 32296183]; SPAG11B (IntAct/BioGRID) [PMID 32296183]; SPAG5 (IntAct/BioGRID) [PMID 25416956]; SPAG8 (IntAct/BioGRID) [PMID 32296183]; SPDEF (IntAct/BioGRID) [PMID 32296183]; SSX2IP (IntAct/BioGRID) [PMID 25416956]; TADA2A (IntAct/BioGRID) [PMID 25416956]; TEX13A (IntAct/BioGRID) [PMID 32296183]; TLE5 (IntAct/BioGRID) [PMID 32296183]; TRAF2 (IntAct/BioGRID) [PMID 32296183]; TRAPPC6A (IntAct/BioGRID) [PMID 32296183]; TRIB3 (IntAct/BioGRID) [PMID 32296183]; TRIM10 (IntAct/BioGRID) [PMID 25416956, 31515488]; TRIM32 (IntAct/BioGRID) [PMID 32296183]; TRIM54 (IntAct/BioGRID) [PMID 25416956, 32296183].
TTC23 interacts with TRIM73 (BioGRID) [PMID 32296183]; TRIM74 (IntAct) [PMID 32296183]; TRIP6 (IntAct/BioGRID) [PMID 32296183]; TSGA10IP (IntAct/BioGRID) [PMID 32296183]; UBXN11 (IntAct/BioGRID) [PMID 32296183]; USHBP1 (IntAct/BioGRID) [PMID 32296183]; WFS1 (IntAct) [PMID 32814053]; XIAP (IntAct/BioGRID) [PMID 32296183]; XRN2 (IntAct/BioGRID) [PMID 32296183]; ZBED1 (IntAct/BioGRID) [PMID 32296183]; ZBTB16 (IntAct/BioGRID) [PMID 32296183]; ZBTB42 (IntAct/BioGRID) [PMID 32296183]; ZDHHC17 (IntAct/BioGRID) [PMID 24705354]; ZFHX3 (IntAct/BioGRID) [PMID 32296183]; ZFYVE26 (IntAct/BioGRID) [PMID 32296183]; ZIM2 (IntAct/BioGRID) [PMID 32296183]; ZNF410 (IntAct) [PMID 32296183]; ZNF417 (IntAct) [PMID 32296183].